Compounds and their targets, Probes & Drugs
Organism: Homo sapiens
Each line gives the genes, then the name.

ELANE (covalent; biochemical pActivity 8.38) -> PD138188
ELANE (covalent; biochemical pActivity 8.52) -> Cbz-Val-Pro-Val-(2-benzoxazole)
ELANE (covalent; biochemical pActivity 8.62) -> PD138166
ELANE (covalent; biochemical pActivity 8.64) -> PD138178
ELANE (covalent; biochemical pActivity 8.72) -> PD138170
ELANE (covalent; biochemical pActivity 8.74) -> PD138089
ELANE (covalent; biochemical pActivity 8.74) -> PD138154
ELANE (covalent; biochemical pActivity 8.8) -> PD138085
ELANE (covalent; biochemical pActivity 8.8) -> PD138087
ELANE (covalent; biochemical pActivity 8.82) -> PD138184
ELANE (covalent; biochemical pActivity 8.89) -> PD138152
ELANE (covalent; biochemical pActivity 8.92) -> PD138119
ELANE (covalent; biochemical pActivity 8.96) -> PD138138
ELANE (covalent; biochemical pActivity 8.96) -> PD138176
ELANE (covalent; biochemical pActivity 9.0) -> PD138127
ELANE (covalent; biochemical pActivity 9.09) -> PD138172
ELANE (covalent; biochemical pActivity 9.18) -> PD138144
ELANE (covalent; biochemical pActivity 9.18) -> PD138162
ELANE (covalent; biochemical pActivity 9.19) -> PD138136
ELANE (covalent; biochemical pActivity 9.22) -> PD138091
ELANE (covalent; biochemical pActivity 9.22) -> PD138130
ELANE (covalent; biochemical pActivity 9.26) -> PD138103
ELANE (covalent; biochemical pActivity 9.26) -> PD138186
ELANE (covalent; biochemical pActivity 9.3) -> PD138129
ELANE (covalent; biochemical pActivity 9.3) -> PD138150
ELANE (covalent; biochemical pActivity 9.37) -> PD138168
ELANE (covalent; biochemical pActivity 9.4) -> PD138105
ELANE (covalent; biochemical pActivity 9.43) -> PD138164
ELANE (covalent; biochemical pActivity 9.46) -> PD138146
ELANE (covalent; biochemical pActivity 9.47) -> PD138132
ELANE (covalent; biochemical pActivity 9.48) -> PD138182
ELANE (covalent; biochemical pActivity 9.52) -> PD138174
ELANE (covalent; biochemical pActivity 9.7) -> PD138148
ELANE (covalent; biochemical pActivity 9.7); CELA2A (biochemical pActivity 7.58) -> PD138190
ELANE (covalent; biochemical pActivity 9.74) -> PD138142
ELANE (inhibitor) -> Freselestat
ELANE (inhibitor; biochemical pActivity 5.37) -> PMID24556381C10f
ELANE (inhibitor; biochemical pActivity 6.2); ACHE (biochemical pActivity 4.64) -> PMID24556381C10l
ELANE (inhibitor; biochemical pActivity 7.82) -> BAY-678
ELANE (inhibitor; biochemical pActivity 8.0; drug target) -> alvelestat
